Organism: Homo sapiens
Source: Human Phenotype Ontology gene annotations

Genes with this phenotype in their diseases (13):
- GYS1 (glycogen synthase 1): Glycogen storage disease due to muscle and heart glycogen synthase deficiency (ORPHA:137625, frequent)
- HADHA (hydroxyacyl-CoA dehydrogenase trifunctional multienzyme complex subunit alpha): Mitochondrial trifunctional protein deficiency (ORPHA:746, frequent)
- ALDOA (aldolase, fructose-bisphosphate A): Glycogen storage disease due to aldolase A deficiency (ORPHA:57, frequent)
- SDHB (succinate dehydrogenase complex iron sulfur subunit B): Isolated succinate-CoQ reductase deficiency (ORPHA:3208, frequent)
- SDHA (succinate dehydrogenase complex flavoprotein subunit A): Isolated succinate-CoQ reductase deficiency (ORPHA:3208, frequent)
- COMP (cartilage oligomeric matrix protein): Pseudoachondroplasia (ORPHA:750, occasional)
- SDHAF1 (succinate dehydrogenase complex assembly factor 1): Isolated succinate-CoQ reductase deficiency (ORPHA:3208, frequent)
- SDHD (succinate dehydrogenase complex subunit D): Isolated succinate-CoQ reductase deficiency (ORPHA:3208, frequent)
- PNPLA2 (patatin like domain 2, triacylglycerol lipase): Primary triglyceride deposit cardiomyovasculopathy (ORPHA:565612, very frequent)
- TAFAZZIN (tafazzin, phospholipid-lysophospholipid transacylase): Barth syndrome (ORPHA:111, very frequent); Barth syndrome (OMIM:302060, 2/5)
- HADHB (hydroxyacyl-CoA dehydrogenase trifunctional multienzyme complex subunit beta): Mitochondrial trifunctional protein deficiency (ORPHA:746, frequent)
- LAMP2 (lysosome associated membrane protein 2): Danon disease (ORPHA:34587, frequent)
- MT-TE (mitochondrially encoded tRNA glutamic acid): Myopathy and diabetes mellitus (ORPHA:2596, very frequent)

Phenotype: Skeletal myopathy
Identifier: HP:0003756
Parent terms: is a Myopathy
